agammaglobulinemia
Drosophila melanogaster, Alliance of Genome Resources disease annotations

A B cell deficiency that is caused by a reduction in all types of gamma globulins.

Identifier: DOID:2583
Synonyms: agammaglobulinemias; hypogammaglobulinemia; hypogammaglobulinemias; mu heavy chain deficiency
Parent terms: is a monogenic disease; is a lymphoproliferative syndrome; is a B cell deficiency; is a blood protein disease
Child terms with annotated genes: agammaglobulinemia 4 (1); isolated growth hormone deficiency type III (1); neurodevelopmental disorder with hypotonia, poor growth, dysmorphic facies, and agammaglobulinemia (1); agammaglobulinemia 7 (1); agammaglobulinemia 9 (1); immunodeficiency 59 (1); common variable immunodeficiency (7); X-linked agammaglobulinemia (3); Agammaglobulinemia 8 (1)
Evidence codes: IEA electronic annotation

Associated genes (2):
- Btk (Bruton tyrosine kinase): implicated via orthology, IEA based on BTK (Hsa)
- CG15529 (uncharacterized protein): implicated via orthology, IEA based on BLNK (Hsa)

Further genes annotated to more specific terms (13):
Catsup cindr da Grp170 Hasp Hrd3 Pi3K21B Pits Pkcdelta Rel rg Sec61alpha Tsp96F
